Organism: Macaca mulatta
Source: Gene Ontology annotations
Aspect: molecular function
Evidence codes: IBA biological aspect of ancestor; IEA electronic annotation

Genes annotated directly (1):
- TRH: enables, IBA; IEA

GO term: thyrotropin-releasing hormone activity
The action characteristic of thyrotropin-releasing hormone (TRH), a hormone released by the mammalian hypothalamus into the hypophyseal-portal circulation in response to neural and/or chemical stimuli. Upon receptor binding, TRH increases the secretion of thyroid-stimulating hormone by the anterior pituitary.
Identifier: GO:0008437
Synonyms: thyrotropin releasing hormone activity; TRH activity
Parent terms: is a hormone activity
